# ubiquitin-dependent protein catabolic process via the N-end rule pathway

Organism: Xenopus tropicalis
Source: Gene Ontology annotations
Aspect: biological process
Evidence codes: IBA biological aspect of ancestor; IEA electronic annotation

The chemical reactions and pathways resulting in the breakdown of a protein or peptide covalently tagged with ubiquitin, via the N-end rule pathway. In the N-end rule pathway, destabilizing N-terminal residues (N-degrons) in substrates are recognized by E3 ligases (N-recognins), whereupon the substrates are linked to ubiquitin and then delivered to the proteasome for degradation.

Genes annotated directly (4):
- ubr1 (ubiquitin protein ligase E3 component n-recognin 1): acts upstream of or within, IEA | involved in, IBA
- ubr2 (ubiquitin protein ligase E3 component n-recognin 2): acts upstream of or within, IEA | involved in, IBA
- ubr3 (ubiquitin protein ligase E3 component n-recognin 3): acts upstream of or within, IEA | involved in, IBA
- ubr4 (ubiquitin protein ligase E3 component n-recognin 4): involved in, IBA

Identifier: GO:0071596
Synonyms: ubiquitin-dependent protein breakdown via the N-end rule pathway; ubiquitin-dependent protein catabolism via the N-end rule pathway; ubiquitin-dependent protein degradation via the N-end rule pathway
Parent terms: is a proteasome-mediated ubiquitin-dependent protein catabolic process
